Organism: Homo sapiens
Source: ChEA3 tissue library, endocrine glands
Content: genes co-expressed with the factor in samples of this tissue

Co-expressed genes (300):
CDH12P2 SNHG28 CRYBB3 NUDT16L2P ZNF75D ZNF655 UBTFL8 MTND1P11 DENND11 NTAN1P2 EPC2 VPS8 STX7 COX7CP1 HPGDS PRSS46P RP11-467H10.1 AASDH RP11-82O19.2 MLLT10 FANCL RP11-1319K7.1 RP11-195E2.2 DYNAP GPBAR1
EXTL1 RP11-40B20.1 RNF144B RP11-139K1.2 RP11-157J24.1 CH17-64J14.4 RP11-814E24.3 RPL7L1P9 RP11-439E19.6 BANF1P4 FOLR2 CD200R1 FES RBMXL2 PHB1P7 ZNF12 FGL1 RP11-466C23.5 RUBCNL AC074141.1 IKBKE RHOXF1 AMY2B SYF2P2 PTH2R
RP11-501C14.7 GLULP3 MTND6P7 DEF6 RP1-121G13.3 HK3 FCGR3A WDR37 GABRA6 HESX1 IRF8 WDR45BP1 RP11-458I7.1 AC015688.3 CYP2A6 SPIC CD200R1L AP000705.8 WDR11 HSPE1P27 OR10AE1P PHB1P19 ZDHHC11 CXCR2P1 TUBGCP3
ARHGEF7 RP3-497J21.1 GAB3 RPL35P6 SIGLEC29P ZXDC LGALS9B SIGLEC14 ZNF479 GIMAP1 RP11-136I14.3 AC069154.4 UBE2V2P2 TMIGD3 JAML RP11-1195F20.7 MIA-RAB4B CTD-2370N5.3 CARF KRTAP4-11 POLI CMKLR1 ARHGAP25 WBP1LP7 PRELID3BP3
DCLRE1CP1 HNMT GPR34 N4BP2L2 RANBP2 MARK3P1 TKTL1 CTA-246H3.11 RCBTB2 ALG13 SEPTIN7P5 TTC21A N4BP2 GLUL GSTP1P1 KBTBD7 AC005017.2 DOK2 RP11-134E15.1 RP4-717M23.2 CTD-2313J17.3 ZRSR2P1 GIT2 SLC5A12 ZNF280D
FRG1KP TAS2R31 RP5-1009N12.1 SNRPCP4 CELF2 SLC35B3 KRT18P5 PROZ HNRNPA1P31 GPR84 DUTP8 TARBP1 RIPK3 TASL ERCC6 RCOR3 ADGRE4P ARHGEF11 RP11-545M17.3 PIP5K1P2 ABCA11P RPL31P12 SUCNR1 SIGLEC9 RP4-595K12.2
PPP1R12B RP11-364P2.2 OR5K2 APBB1IP EBI3 ST6GALNAC4P1 RP11-188C12.2 C1QL3 RARS1P1 HACL1 HMGB3P23 NPM1P17 CTD-2311A18.1 ATP6V1G1P7 GNGT2 SPRED1 STAG3 XPC SIGLEC12 GLRA2 OXT PPATP1 EPM2AIP1 DDX59 RP11-415D17.1
UBE2Q2P6 ZBED8 RAB40AL CRYBB1 TBX19 CIR1P2 MARF1 DAB2 RANP8 KRT8P41 CEACAM4 RNASEL RBL2 NSD1 LPAR6 RNFT1P3 MTCO1P17 SF3B1 RP11-848G14.5 RNASE1 PRMT9 RP11-534I8.1 DOP1A C22orf42 PWP2
CYP2T1P OR2T2 CFLAR IFT172 TCAIM SLC15A5 KRT18P26 FEZ1 CREG1 ACTG1P10 CAPNS2 AL031601.4 HAVCR2 ETV7 P2RY10BP ZNF181 RPL7P16 SNX19P1 OR2AF1P PTPN9 ZBTB1 CYTH1 PP2D1 OSBPL1A ZSCAN23
CTD-2537I9.19 TMEM14DP RPL21P44 CTD-2139B15.1 HLA-T KLKP1 RPL36AP10 ODF1 UBE3B DMXL2 PLCB2 ZNF37A CPLANE1 RLIMP1 SLC25A46 RP11-1280N14.3 HMG20A DDX17 RPSAP2 RPSAP60 NKTR ALPK1 GCNT1P1 PALD1 CT45A7
RNF130 ELMO2 ASAH1 TBCK CCSAP ITSN2 RP11-392A14.9 CH17-13I23.1 CEACAM21 SEC24B CDC27 WHAMMP2 RECQL RP11-444J21.2 MTND5P15 SH3GL1P3 TRAK1 SUPT20HL2 CYBB LILRB2 TSTD2 BLTP1 CTNND1 PNISR RP11-410L14.1
RNF212B ITSN1 SEC24C LRIG3 DICER1 ZNF334 RP11-312A15.3 MARCHF1 ZFP62 ZFAND1 SLFN11 SETX NRROS CHD9 KRT8P48 AC006116.20 ZNF124 LCP1 RP11-213G2.3 GATM NPL CD5L HSF2BP AVP AC002056.3

Transcription factor: ZNF248 (zinc finger protein 248)
